Klinefelter syndrome
Homo sapiens, Enrichr library Rare Diseases AutoRIF Gene Lists

Set type: genes associated with a disease
Resource: https://amp.pharm.mssm.edu/geneshot/

Genes (105):
DAZ1 XG CEL KIT STS POLE SYCP3 AFP IHH PAX6 IKBKB PALM PAX3 PGK1 F8 KL FGFR3 ZFX TRH OAT FSHR CHEK2 SHBG KIN SELE
MTHFR SRR PGD HP SRI PDC PAX9 NRXN1 TLR7 FMR1 SCD AMH CDKN2A PTER MARCO SACS RXFP2 CDY1 MOS CYP19A1 PTH MAPDA DDX4 VAMP7 MSC
MAL CD40 HPRT1 PRKN PRL DAZL PIP SP2 ASL KDM5C CHAT INHA C3 TNN FAS PORCN HAL CRP SHOX CFTR MECP2 ZFY MAGEA4 NF1 BRCA1
LCT SOX2 SCT POMC ADA SRY ABO TPO G6PD VIM CD4 GAN BAD BCR IL18 TG PAX2 COL4A5 CYP17A1 UTF1 BOLL DMD REN SOX9 MBP
FSHB BRCA2 SRD5A2 INSL3 ABL1
